manganese ion binding
Homo sapiens, Harmonizome dataset GO Molecular Function Annotations 2015

Interacting selectively and non-covalently with manganese (Mn) ions. (Gene Ontology, GO_0030145)

Link: http://amigo.geneontology.org/amigo/term/GO:0030145
Set type: molecular function

Genes (46):
- ARG1 (arginase 1)
- PCK1 (phosphoenolpyruvate carboxykinase 1)
- PIM1 (Pim-1 proto-oncogene, serine/threonine kinase)
- HMGCL (3-hydroxy-3-methylglutaryl-CoA lyase)
- LAP3 (leucine aminopeptidase 3)
- ENDOU (endonuclease, poly(U) specific)
- ADCY10 (adenylate cyclase 10)
- IMPA1 (inositol monophosphatase 1)
- SLC24A2 (solute carrier family 24 member 2)
- GALNT3 (polypeptide N-acetylgalactosaminyltransferase 3)
- DYRK2 (dual specificity tyrosine phosphorylation regulated kinase 2)
- MRE11 (MRE11 double strand break repair nuclease)
- PPEF1 (protein phosphatase with EF-hand domain 1)
- CDIPT (CDP-diacylglycerol--inositol 3-phosphatidyltransferase)
- MPPE1 (metallophosphoesterase 1)
- TDP2 (tyrosyl-DNA phosphodiesterase 2)
- B4GALT7 (beta-1,4-galactosyltransferase 7)
- NPEPL1 (aminopeptidase like 1)
- PPM1M (protein phosphatase, Mg2+/Mn2+ dependent 1M)
- MTPAP (mitochondrial poly(A) polymerase)
- DCP2 (decapping mRNA 2)
- GALNT1 (polypeptide N-acetylgalactosaminyltransferase 1)
- PEPD (peptidase D)
- XPNPEP1 (X-prolyl aminopeptidase 1)
- PAPOLA (poly(A) polymerase alpha)
- GLUL (glutamate-ammonia ligase)
- B4GALT1 (beta-1,4-galactosyltransferase 1)
- PPM1A (protein phosphatase, Mg2+/Mn2+ dependent 1A)
- SLC11A2 (solute carrier family 11 member 2)
- NUDT16 (nudix hydrolase 16)
- NUDT7 (nudix hydrolase 7)
- FEN1 (flap structure-specific endonuclease 1)
- PPM1B (protein phosphatase, Mg2+/Mn2+ dependent 1B)
- NEK4 (NIMA related kinase 4)
- XPNPEP3 (X-prolyl aminopeptidase 3)
- ABL2 (ABL proto-oncogene 2, non-receptor tyrosine kinase)
- GALNT2 (polypeptide N-acetylgalactosaminyltransferase 2)
- ME1 (malic enzyme 1)
- PPEF2 (protein phosphatase with EF-hand domain 2)
- LARGE2 (LARGE xylosyl- and glucuronyltransferase 2)
- LARGE1 (LARGE xylosyl- and glucuronyltransferase 1)
- ABL1 (ABL proto-oncogene 1, non-receptor tyrosine kinase)
- SOD2 (superoxide dismutase 2)
- WRN (WRN RecQ like helicase)
- PRIMPOL (primase and DNA directed polymerase)
- PPM1N (protein phosphatase, Mg2+/Mn2+ dependent 1N (putative))
